positive regulation of fever generation (GO:0031622)
Mus musculus, miEAA, GO Annotations indirect mature

microRNAs (21):
mmu-miR-101a-3p mmu-miR-26b-5p mmu-miR-351-5p mmu-miR-122-5p mmu-miR-19a-3p mmu-miR-296-3p mmu-miR-466i-3p mmu-miR-3572-3p mmu-miR-19b-3p mmu-miR-7b-5p mmu-miR-466o-3p mmu-miR-466f-3p mmu-miR-329-3p mmu-miR-298-5p mmu-miR-669f-3p mmu-miR-466m-3p mmu-miR-362-3p mmu-miR-467f mmu-miR-125b-5p mmu-let-7b-5p mmu-miR-301b-3p
